Compound: UPCMLD-DP127
Species: Homo sapiens
Database: DSigDB
Evidence: PubChem bioassay activity

Targets (1):
- EHMT2 (euchromatic histone lysine methyltransferase 2): Potency 22.3872 uM
